Disease: DEVELOPMENTAL DELAY, IMPAIRED SPEECH, AND BEHAVIORAL ABNORMALITIES
Species: Homo sapiens
Database: Rat Genome Database disease ontology annotations
Description: This disease is characterized by global developmental delay apparent from early childhood with intellectual disability.
Identifier: DOID:9000526
Synonyms: DDISBA; SPTBN1-RELATED CONDITION
Parent terms: is a intellectual disability; is a Developmental Disabilities; is a speech disorder
Evidence codes: IAGP association of genotype and phenotype

Genes annotated directly (2):
- ARFGEF1 (ARF guanine nucleotide exchange factor 1): IAGP from ClinVar PMID:25741868
- SPTBN1 (spectrin beta, non-erythrocytic 1): IAGP from ClinVar; IAGP from OMIM; IAGP from ClinVar PMID:25741868; 2 more
